Organism: Rattus norvegicus
Source: Gene Ontology annotations
Aspect: biological process
Evidence codes: IEA electronic annotation; ISO sequence orthology; ISS sequence or structural similarity

Genes annotated directly (3):
- Erbb4 (erb-b2 receptor tyrosine kinase 4): involved in, ISS; ISO
- Sall1 (spalt-like transcription factor 1): involved in, IEA; ISO
- Sall3 (spalt-like transcription factor 3): involved in, IEA

Genes annotated directly: acts upstream of or within, ISO (11):
Mir200a, Mir200b, Atf5, Mir200c, Gsx2, Mir9-2, Dicer1, Uncx, Mir9-1, Mir9-3, Dlx5

Further genes annotated to more specific terms (7):
- Wnt5a (Wnt family member 5A)
- Arx (aristaless related homeobox)
- Robo2 (roundabout guidance receptor 2)
- Slit2 (slit guidance ligand 2)
- Rac1 (Rac family small GTPase 1)
- Robo1 (roundabout guidance receptor 1)
- Fgfr1 (Fibroblast growth factor receptor 1)

GO term: olfactory bulb interneuron differentiation
The process in which a neuroblast acquires specialized features of an interneuron residing in the olfactory bulb.
Identifier: GO:0021889
Parent terms: is a central nervous system neuron differentiation; part of olfactory bulb development
Child terms with annotated genes: olfactory bulb interneuron development (9)
